Organism: Homo sapiens
Source: Harmonizome dataset GO Molecular Function Annotations 2015
Set type: molecular function

Genes (73):
ASH1L, ASH2L, CAMKMT, CARM1, CXXC1, DOT1L, EED, EEF2KMT, EHMT1, EHMT2, ETFBKMT, EZH1, EZH2, FBL, FBXO11, HEMK1, HEMK2, ICMT, IRF4, KMT2A, KMT2B, KMT2C, KMT2D, KMT2E, KMT5A,
KMT5B, KMT5C, LCMT1, MEN1, METTL18, METTL21A, METTL21C, NSD1, NSD2, NSD3, NTMT1, NTMT2, PCMT1, PCMTD1, PCMTD2, PRDM2, PRDM6, PRDM7, PRDM8, PRDM9, PRMT1, PRMT2, PRMT3, PRMT5, PRMT6,
PRMT7, PRMT8, PRMT9, RBBP5, SETD1A, SETD1B, SETD2, SETD3, SETD6, SETD7, SETDB1, SETDB2, SETMAR, SMYD1, SMYD2, SMYD3, SUV39H1, SUV39H2, SUZ12, TRMT112, VCPKMT, WDR5, WDR82

Gene list: protein methyltransferase activity
Catalysis of the transfer of a methyl group (CH3-) to a protein. (Gene Ontology, GO_0008276)
Link: http://amigo.geneontology.org/amigo/term/GO:0008276
